Organism: Mus musculus
Source: Gene Ontology annotations
Aspect: biological process
Evidence codes: IMP mutant phenotype

Genes annotated directly (1):
- Fut8 (fucosyltransferase 8): acts upstream of or within, IMP PMID:16236725

Further genes annotated to more specific terms (62):
- Als2 (alsin Rho guanine nucleotide exchange factor)
- Arfgef2 (ARF guanine nucleotide exchange factor 2)
- Atp6v0a2 (ATPase, H+ transporting, lysosomal V0 subunit A2)
- Atp6v0b (ATPase, H+ transporting, lysosomal V0 subunit B)
- Atp6v0c (ATPase, H+ transporting, lysosomal V0 subunit C)
- Atp6v0d1 (ATPase, H+ transporting, lysosomal V0 subunit D1)
- Atp6v0e (ATPase, H+ transporting, lysosomal V0 subunit E)
- Atp6v1a (ATPase, H+ transporting, lysosomal V1 subunit A)
- Atp6v1c1 (ATPase, H+ transporting, lysosomal V1 subunit C1)
- Atp6v1d (ATPase, H+ transporting, lysosomal V1 subunit D)
- Atp6v1f (ATPase, H+ transporting, lysosomal V1 subunit F)
- Atp6v1g1 (ATPase, H+ transporting, lysosomal V1 subunit G1)
- Atp6v1h (ATPase, H+ transporting, lysosomal V1 subunit H)
- Becn1 (beclin 1, autophagy related)
- Becn2 (beclin 2)
- Caly (calcyon neuron-specific vesicular protein)
- Caml (calcium modulating ligand)
- Capn1 (calpain 1)
- Cdk5 (cyclin dependent kinase 5)
- Ctsd (cathepsin D)
- Ehd3 (EH-domain containing 3)
- Gprasp1
- Grin2a
- Ide (insulin degrading enzyme)
- Kif16b (kinesin family member 16B)
- Lgmn (legumain)
- Lmtk2 (lemur tyrosine kinase 2)
- Mvb12a (multivesicular body subunit 12A)
- Nedd4 (neural precursor cell expressed, developmentally down-regulated 4)
- Nedd4l (neural precursor cell expressed, developmentally down-regulated gene 4-like)
- Nsg1 (neuron specific gene family member 1)
- Nsg2 (neuron specific gene family member 2)
- Pcsk9 (proprotein convertase subtilisin/kexin type 9)
- Pex1 (peroxisomal biogenesis factor 1)
- Pex10 (peroxisomal biogenesis factor 10)
- Pex12 (peroxisomal biogenesis factor 12)
- Pex13 (peroxisomal biogenesis factor 13)
- Pex14 (peroxisomal biogenesis factor 14)
- Pex2 (peroxisomal biogenesis factor 2)
- Pex26 (peroxisomal biogenesis factor 26)
- Pex5 (peroxisomal biogenesis factor 5)
- Pex6 (peroxisomal biogenesis factor 6)
- Pheta1 (PH domain containing endocytic trafficking adaptor 1)
- Pheta2 (PH domain containing endocytic trafficking adaptor 2)
- Pik3r4 (phosphoinositide-3-kinase regulatory subunit 4)
- Ptpn1 (protein tyrosine phosphatase, non-receptor type 1)
- Ptpn2 (protein tyrosine phosphatase, non-receptor type 2)
- Rab11b (RAB11B, member RAS oncogene family)
- Rep15 (RAB15 effector protein)
- Rnf43 (ring finger protein 43)
- Sh3glb1 (SH3-domain GRB2-like B1 (endophilin))
- Smurf1 (SMAD specific E3 ubiquitin protein ligase 1)
- Snx16 (sorting nexin 16)
- Snx17 (sorting nexin 17)
- Snx25 (sorting nexin 25)
- Snx27 (sorting nexin family member 27)
- Snx31 (sorting nexin 31)
- Sorl1
- Tgfb1 (transforming growth factor, beta 1)
- Usp9x (ubiquitin specific peptidase 9, X chromosome)
- Uvrag (UV radiation resistance associated gene)
- Znrf3 (zinc and ring finger 3)

GO term: receptor metabolic process
The chemical reactions and pathways involving a receptor molecule, a macromolecule that undergoes combination with a hormone, neurotransmitter, drug or intracellular messenger to initiate a change in cell function.
Identifier: GO:0043112
Synonyms: receptor metabolism
Parent terms: is a macromolecule metabolic process
Child terms with annotated genes: receptor recycling (43); low-density lipoprotein receptor particle metabolic process (1); receptor catabolic process (19)
